Cell type: Endoderm cells, Embryoid body
Species: Mus musculus
Database: singleCellBase
Papers: Single cell transcriptome dynamics from pluripotency to FLK1+_esoderm
Tissue: Embryoid body

Markers, PMID 31740535 (43):
- Dpysl3 (dihydropyrimidinase-like 3)
- Cdh1 (cadherin 1)
- Dnmt3b (DNA methyltransferase 3B)
- Cer1 (cerberus 1, DAN family BMP antagonist)
- Emb (embigin)
- Commd7 (COMM domain containing 7)
- Ctsz (cathepsin Z)
- Cers4 (ceramide synthase 4)
- Bnip3l (BCL2/adenovirus E1B interacting protein 3-like)
- Ca4 (carbonic anhydrase 4)
- Epcam (epithelial cell adhesion molecule)
- 2410006H16Rik (RIKEN cDNA 2410006H16 gene)
- Cited1 (Cbp/p300-interacting transactivator with Glu/Asp-rich carboxy-terminal domain 1)
- Cotl1 (coactosin like F-actin binding protein 1)
- Dapk2 (death-associated protein kinase 2)
- Dkk1 (dickkopf WNT signaling pathway inhibitor 1)
- Cyba (cytochrome b-245, alpha polypeptide)
- Col9a3 (collagen, type IX, alpha 3)
- Bsg (basigin)
- Dusp4 (dual specificity phosphatase 4)
- Anxa4 (annexin A4)
- Cd24a (CD24a antigen)
- Eef2 (eukaryotic translation elongation factor 2)
- Amot (angiomotin)
- Ddah2 (DDAH family member 2, ADMA independent)
- Clic6 (chloride intracellular channel 6)
- Cystm1 (cysteine-rich transmembrane module containing 1)
- Cfc1 (cryptic, EGF-CFC family member 1)
- Crb3 (crumbs family member 3)
- Apoe (apolipoprotein E)
- Ddit4 (DNA-damage-inducible transcript 4)
- Chchd10 (coiled-coil-helix-coiled-coil-helix domain containing 10)
- Crip1 (cysteine-rich protein 1)
- Anxa2 (annexin A2)
- Blvrb (biliverdin reductase B)
- Bnip3 (BCL2/adenovirus E1B interacting protein 3)
- Ehd1 (EH-domain containing 1)
- Cldn7 (claudin 7)
- Tle5 (TLE family member 5, transcriptional modulator)
- Cldn6 (claudin 6)
- Elf3 (E74-like factor 3)
- Dgkk (diacylglycerol kinase kappa)
- Aldoa (aldolase A, fructose-bisphosphate)
